Organism: Mus musculus
Source: Enrichr library MGI Mammalian Phenotype Level 4 2024
Set type: genes associated with a phenotype
Resource: http://www.informatics.jax.org/

Genes (23):
Sox8 Ccdc42 Etv5 Rbp4 Nphp1 Ahr Tsks Amph Lrguk Cetn1 Gmcl1 Tssk3 Kpna6 Mkrn2 Ehd1 Tnf Pafah1b1 Chd5 Hspa4l Nf1 Arl2bp Cstf2t Baz1a

Gene list: Abnormal Spermiation MP:0004182
